GO term: siderophore transport
Species: Bos taurus
Database: Gene Ontology annotations
Description: The directed movement of siderophores, low molecular weight Fe(III)-chelating substances, into, out of or within a cell, or between cells, by means of some agent such as a transporter or pore.
Identifier: GO:0015891
Synonyms: iron-siderophore transport; siderophore-iron transport
Parent terms: is a iron coordination entity transport
Aspect: biological process
Evidence codes: ISS sequence or structural similarity

Genes annotated directly (1):
- SLC22A17 (solute carrier family 22 member 17): involved in, ISS
